# Thyroid gland - Fibroblasts (cell type enriched in tissue)

Organism: Homo sapiens
Source: Human Protein Atlas

Genes (441):
ABCA10, ABCA8, ABCA9, ABHD1, ABI3BP, ACE, ADAM33, ADAMTS12, ADAMTSL1, ADAMTSL3, ADAMTSL5, ADGRA2, AGPAT4, AHNAK, AK5, AKNAD1, ALDH2, ANGPTL5, ANK2, ANTXR1, ARHGAP21, ARHGEF25, ARHGEF40, ARL6IP5, ARMC2,
ARMH4, ARSL, ART4, ASB9, ASIC1, ASPA, ASPN, ASTN2, ATL1, ATP1B2, ATRNL1, B4GALT6, BGN, BOC, BRINP3, BST1, C1QTNF2, C1QTNF3, C1QTNF7, C8orf34, CA5B, CACNB3, CACNB4, CAMK2G, CAMKK2,
CAPN5, CBLN4, CC2D2A, CCDC102A, CCDC102B, CCDC148, CCDC74A, CCDC80, CCN1, CCN3, CD109, CD276, CDH11, CDH6, CDHR4, CDIN1, CDKN1C, CDO1, CEP57L1, CERCAM, CHD9NB, CHODL, CHRDL1, CLEC11A, CLEC3B,
CMTM5, CNKSR2, CNPY4, CNTLN, CNTN1, COL14A1, COL1A1, COL21A1, COL28A1, COL5A1, COL6A1, COLEC12, CPEB1, CPED1, CPXM2, CRABP2, CRMP1, CRYM, CST3, CTSK, CWF19L2, CYP2U1, CYP4F12, CYP4X1, DAAM1,
DCAF12L2, DCDC2C, DCN, DENND2A, DENND2B, DGKB, DKK3, DNAJB4, DNM1, DNM3, DOK6, DPT, DPYD, DPYSL3, DST, DZIP1, EBF3, ECM1, ECM2, EDNRA, EEIG2, EFEMP1, EGFLAM, EHBP1, EML1,
ENOX1, ENPP3, ENTPD2, EPB41L2, EPHA3, ESR1, F10, FAM13C, FAM171A1, FAM180A, FAM180B, FAP, FBLN1, FBXL7, FBXO17, FCGRT, FGF1, FGF14, FGF16, FGF9, FGL2, FHL1, FKBP7, FKBP9, FLRT2,
FMO1, FMO4, FOSB, FOXD3, FOXS1, FREM1, FRMD6, FXYD1, FXYD6, FZD2, GAB1, GALNT16, GARNL3, GCK, GCOM1, GDF10, GDF6, GFRA1, GFRA3, GGTA1, GJC2, GLCE, GLI1, GLI2, GLT8D2,
GLYATL2, GNAO1, GPC3, GPM6B, GPNMB, GRIA1, GRIP2, GSN, GSTM2, GSTM5, GUCY1A1, GUCY1B1, GULP1, GXYLT2, HAAO, HABP4, HCFC1R1, HEPH, HHIP, HIC1, HMCN1, HMGCLL1, HNMT, HOXA4, HOXD9,
HTRA1, HTRA3, ID2, IDS, IFIT1, IGF2, IGSF10, IHO1, IL11RA, IL17D, IL17RD, IRF2BP2, ISLR, ITGA11, ITGBL1, ITIH5, JAZF1, JUN, KANK4, KATNAL1, KAZALD1, KCND2, KCNIP1, KITLG, KLHL13,
KLHL23, KLHL33, KLHL4, LAMA4, LEFTY2, LGALS1, LGI1, LHFPL6, LIMA1, LIX1L, LMX1A, LOXL1, LPAR4, LRFN5, LRRC15, LRRC17, LRRN4CL, LTBP4, LTC4S, LUM, MALRD1, MAMSTR, MAOB, MAPRE2, MAPT,
MARCKS, MBOAT2, MCU, MEOX2, METTL24, MFAP4, MGARP, MMP23B, MNS1, MPP1, MRC2, MTAP, MTMR11, MXRA8, MYADM, MYH10, MYOZ3, MYZAP, NAAA, NAALAD2, NAALADL2, NAV3, NCALD, NCAM2, NCKAP5,
NCOA1, NDN, NEGR1, NFIX, NIPAL2, NLGN3, NMT2, NMUR1, NR3C1, NREP, NRIP2, NRP2, NRXN1, NRXN2, NRXN3, NTHL1, NTM, OAF, OGN, OLFML1, OLFML2B, OMD, OPHN1, OSBPL6, PAMR1,
PARD3B, PCDH18, PCDHGA5, PCOLCE, PDE5A, PDGFRL, PHLDA3, PI16, PIEZO2, PIP4P2, PLA2G4A, PLAC9, PLAGL1, PLAT, PLBD1, PLD5, PLEKHA6, PLXDC2, PMEPA1, PMP2, PNMA8B, PODNL1, PODXL2, POGLUT3, PPP1R3G,
PPP3CB, PRICKLE1, PRKG1, PRPH, PRRT1, PRRX1, PRSS35, PRTFDC1, PTGFRN, PTHLH, PTN, RAMP2, RARG, RAVER2, RBFA, RBP1, RECK, REEP2, RFTN2, RGL1, RGS11, RHOBTB1, RNASE4, ROBO1, ROBO3,
ROGDI, ROR1, RUNX1T1, RUSC1, RXRG, S100A10, S100A4, SANBR, SCN2B, SCN4B, SCUBE2, SELENOP, SEMA3C, SEMA5A, SEMA5B, SEPTIN7, SERP2, SERPIND1, SERPINI1, SERTAD4, SETBP1, SFRP2, SFRP4, SGCE, SKI,
SLC17A7, SLC29A1, SLC35A1, SLC38A4, SLC66A3, SLIT2, SLIT3, SLITRK6, SNCAIP, SOBP, SOX15, SPON2, SPTAN1, SPTBN1, SSBP2, SSBP3, SSC5D, SSPN, SSUH2, ST3GAL4, STAB2, STARD9, SUCNR1, TCEAL7, TDRD3,
TET1, TGFBR1, THRB, THSD7B, THY1, TIMP2, TMEM119, TMEM185A, TMEM200B, TMEM255A, TMEM47, TNFRSF11A, TNFSF12, TNNT3, TNRC6C, TNXB, TPPP, TPPP3, TRIL, TSHZ2, TSKS, TSPAN11, TXNDC16, UACA, UBTD2,
VEGFB, VIM, VWA5B1, WDFY1, WDPCP, WIPF3, WLS, WNT11, WNT5B, XKR4, XYLB, ZDHHC14, ZNF25, ZNF280D, ZNF423, ZNF704
